Organism: Canis lupus familiaris
Source: Gene Ontology annotations
Aspect: cellular component
Evidence codes: IBA biological aspect of ancestor; IEA electronic annotation

Genes annotated directly (5):
- CCDC8 (coiled-coil domain containing 8): part of, IBA; IEA
- CUL7 (cullin 7): part of, IBA; IEA
- OBSL1 (obscurin like cytoskeletal adaptor 1): part of, IBA; IEA
- FBXW8 (F-box and WD repeat domain containing 8): colocalizes with, IEA
- ANKRA2 (ankyrin repeat family A member 2): colocalizes with, IEA

GO term: 3M complex
A protein complex, at least composed of CUL7, CCDC8 and OBSL1, that is required for maintaining microtubule and genome integrity.
Identifier: GO:1990393
Parent terms: is a protein-containing complex
